Organism: Homo sapiens
Source: miEAA, NPInter precursor

microRNAs (2):
- hsa-mir-107
- hsa-mir-320a

microRNA set: CTB-104F4.2
